GO term: cellular response to pheromone
Species: Drosophila melanogaster
Database: Gene Ontology annotations
Description: Any process that results in a change in state or activity of a cell (in terms of movement, secretion, enzyme production, gene expression, etc.) as a result of a pheromone stimulus.
Identifier: GO:0071444
Synonyms: cellular pheromone response
Parent terms: is a response to pheromone; is a cellular response to chemical stimulus
Aspect: biological process
Evidence codes: IMP mutant phenotype; ISS sequence or structural similarity

Genes annotated directly (2):
- Snmp1 (Sensory neuron membrane protein 1): involved in, IMP PMID:27302750
- Snmp2 (Sensory neuron membrane protein 2): involved in, ISS
